Organism: Candida tropicalis MYA-3404
Source: Gene Ontology annotations
Aspect: molecular function
Evidence codes: IEA electronic annotation

Genes annotated directly (1):
- CTRG_02341: enables, IEA

GO term: ubiquitin-ubiquitin ligase activity
Isoenergetic transfer of ubiquitin from one protein to an existing ubiquitin chain via the reaction X-ubiquitin + Y-ubiquitin = Y-ubiquitin-ubiquitin + X, where both the X-ubiquitin and Y-ubiquitin-ubiquitin linkages are thioester bonds between the C-terminal glycine of ubiquitin and a sulfhydryl side group of a cysteine residue.
Identifier: GO:0034450
Synonyms: E4
Parent terms: is a ubiquitin protein ligase activity
